# PHGDH

Organism: Homo sapiens
Source: miEAA, miRTarBase mature

microRNAs (17):
hsa-miR-107, hsa-miR-1178-5p, hsa-miR-1229-3p, hsa-miR-143-5p, hsa-miR-155-5p, hsa-miR-26b-5p, hsa-miR-296-3p, hsa-miR-331-3p, hsa-miR-4257, hsa-miR-4519, hsa-miR-615-3p, hsa-miR-6499-3p, hsa-miR-6733-3p, hsa-miR-6792-5p, hsa-miR-6801-5p, hsa-miR-6847-5p, hsa-miR-759
